erythrocytes
Homo sapiens, Harmonizome dataset GAD Gene-Disease Associations

Set type: disease
Association: gene-disease associations curated from genetic association studies
Measurement: genetic association by data aggregation from genome-wide association and other genetic association studies

Genes (50):
SLC35F4, GPR137B, AGR2, MACROD2, LVRN, PLA2G6, ABTB2, TDRP, TRPS1, CUBN, CTNND2, DMD, LRCH1, NRG3, KRTAP17-1, ZNF365, KCNIP4, DCHS2, LPP, DCC, CARMIL1, LINGO2, CNTN4, PAIP2B, TMEM120B,
SPATS1, ZNF605, SNCAIP, KSR2, NALF1, RPL22L1, NRAS, NTM, MICAL2, ADH4, TTK, ANO6, RBFOX1, ZNF268, ZNF140, TTC23, GPC6, AGBL1, RHOF, TSHZ2, DAB1, GALNTL6, KRT35, ZNF10, MEAF6
